BRCA1-C complex
Sus scrofa, Gene Ontology annotations

A protein complex that contains the BRCA1-BARD1 heterodimer, CtIP and Mre11/Rad50/NBS1 (M/R/N) complex, and binds to DNA at DNA damage sites. BRCA1-C binding ta damaged DNA is required for DNA damage-induced Chk1 phosphorylation and the G2/M transition checkpoint.

Identifier: GO:0070533
Parent terms: is a nuclear protein-containing complex
Aspect: cellular component
Evidence codes: IBA biological aspect of ancestor; IEA electronic annotation

Genes annotated directly (5):
- BRCA1 (BRCA1 DNA repair associated): part of, IBA; IEA
- RAD50 (RAD50 double strand break repair protein): part of, IEA
- BARD1 (BRCA1 associated RING domain 1): part of, IBA; IEA
- RBBP8 (RB binding protein 8, endonuclease): part of, IEA
- MRE11 (MRE11 homolog, double strand break repair nuclease): part of, IEA
